membrane destabilizing activity (GO:0140912)
Mus musculus, miEAA, GO Annotations indirect mature

microRNAs (1):
mmu-miR-5135
